# PBMC-L3-CD8+ Effector Memory T 6

Organism: Homo sapiens
Source: Enrichr library Azimuth 2023
Set type: marker genes of a cell type
Resource: https://azimuth.hubmapconsortium.org/

Genes (9):
IFNG-AS1, CD8A, CD8B, ZNF683, IKZF2, KLRC2, RTKN2, DUSP2, NCR3
